Organism: Homo sapiens
Source: Enrichr library Jensen COMPARTMENTS
Set type: proteins located in a subcellular compartment
Resource: http://compartments.jensenlab.org/

Genes (49):
- TMTC1 (transmembrane O-mannosyltransferase targeting cadherins 1)
- CNGA3 (cyclic nucleotide gated channel subunit alpha 3)
- MCOLN3 (mucolipin TRP cation channel 3)
- CEP290 (centrosomal protein 290)
- NPS (neuropeptide S)
- GAP43 (growth associated protein 43)
- GRIK5 (glutamate ionotropic receptor kainate type subunit 5)
- C1S (complement C1s)
- CALM3 (calmodulin 3)
- NEFM (neurofilament medium chain)
- SLC12A2 (solute carrier family 12 member 2)
- NCS1 (neuronal calcium sensor 1)
- ADCY3 (adenylate cyclase 3)
- CNGA2 (cyclic nucleotide gated channel subunit alpha 2)
- HOMER1 (homer scaffold protein 1)
- OMP (olfactory marker protein)
- GUCA2A (guanylate cyclase activator 2A)
- BBS4 (Bardet-Biedl syndrome 4)
- ALDH7A1 (aldehyde dehydrogenase 7 family member A1)
- GUCY2D (guanylate cyclase 2D, retinal)
- CYTH3 (cytohesin 3)
- VSNL1 (visinin like 1)
- FPR1 (formyl peptide receptor 1)
- AVPR2 (arginine vasopressin receptor 2)
- CNTLN (centlein)
- GRK3 (G protein-coupled receptor kinase 3)
- CCL21 (C-C motif chemokine ligand 21)
- GRIK2 (glutamate ionotropic receptor kainate type subunit 2)
- BBS1 (Bardet-Biedl syndrome 1)
- CALM1 (calmodulin 1)
- ATP2B2 (ATPase plasma membrane Ca2+ transporting 2)
- CROCC (ciliary rootlet coiled-coil, rootletin)
- KIRREL2 (kirre like nephrin family adhesion molecule 2)
- LAMTOR5 (late endosomal/lysosomal adaptor, MAPK and MTOR activator 5)
- PTMA (prothymosin alpha)
- PSCA (prostate stem cell antigen)
- PKD1 (polycystin 1, transient receptor potential channel interacting)
- ENC1 (ectodermal-neural cortex 1)
- CALM2 (calmodulin 2)
- GRIK1 (glutamate ionotropic receptor kainate type subunit 1)
- PLCD1 (phospholipase C delta 1)
- ANO2 (anoctamin 2)
- GCAT (glycine C-acetyltransferase)
- SPA17 (sperm autoantigenic protein 17)
- SLC12A5 (solute carrier family 12 member 5)
- XK (X-linked Kx blood group antigen, Kell and VPS13A binding protein)
- TTC8 (tetratricopeptide repeat domain 8)
- ANO1 (anoctamin 1)
- NEU4 (neuraminidase 4)

Set: Dendritic knob
